Therapeutic Target Database, clinical trial target

Drugs by highest clinical status
Phase 1: OPC-14117 (modulator)


Target: Superoxide anion (SPA)
